Gene set: Receptors, Tumor Necrosis Factor, Type II
Species: Homo sapiens
Database: Enrichr library PhenGenI Association 2021
Set type: genes mapped to variants associated with a trait
Resource: https://www.ncbi.nlm.nih.gov/gap/phegeni

Genes (41):
COPS8P2, NUPR2, CCNJP1, LINC01258, RNA5SP105, RBL2, NRG3, OSBPL9P3, SLCO6A1, BET1, RPS15AP18, RNF130, ARID5B, LINC00276, SVIL, RPL7AP57, MRPS33P2, FTLP8, SGCEP1, LINC00639, RNA5SP272, RIPK2, SLC9A6, RNU6-21P, RTKN2,
GAPDHP67, NACAP9, COL1A2, RPL6P5, DLGAP1, KRT8P1, TP63, RPLP0P8, FARP1, LINC00492, PDE11A, HNMT, RPS15AP34, SGCZ, CACNA1C, LAPTM4B
